Disease: polymicrogyria
Species: Mus musculus
Database: Alliance of Genome Resources disease annotations
Description: A brain disease that is characterized by malformation of the developing brain characterized by abnormal cortical lamination and an unusual folding pattern of the cerebral cortex such that all or part of the brain surface is taken up by an excessive number of small folds (gyri).
Identifier: DOID:0080918
Synonyms: Cerebral Micropolygyria; Cerebral Micropolygyrias; Cerebral Polymicrogyria; Cerebral Polymicrogyrias; Micropolygyria; Micropolygyrias
Parent terms: is a Malformations of Cortical Development, Group III
Child terms with annotated genes: complex cortical dysplasia with other brain malformations 14A (1); bilateral parasagittal parieto-occipital polymicrogyria (1); complex cortical dysplasia with other brain malformations 14B (1)
Evidence codes: IEA electronic annotation

Associated genes (10):
- Tuba4a (tubulin, alpha 4A): implicated via orthology, IEA based on TUB1 (Sce)
- Tuba1c (tubulin, alpha 1C): implicated via orthology, IEA based on TUB1 (Sce)
- Tuba3a (tubulin, alpha 3A): implicated via orthology, IEA based on TUB1 (Sce)
- Tuba1b (tubulin, alpha 1B): implicated via orthology, IEA based on TUB1 (Sce)
- Tuba8 (tubulin, alpha 8): implicated via orthology, IEA based on TUB1 (Sce)
- Tuba3b (tubulin, alpha 3B): implicated via orthology, IEA based on TUB1 (Sce)
- Wdr62 (WD repeat domain 62): implicated via orthology, IEA based on WDR62 (Hsa)
- Tuba1a (tubulin, alpha 1A): implicated via orthology, IEA based on TUB1 (Sce)
- Dync1h1 (dynein cytoplasmic 1 heavy chain 1): implicated via orthology, IEA based on DYN1 (Sce)
- Tubal3 (tubulin, alpha-like 3): implicated via orthology, IEA based on TUB1 (Sce)

Further genes annotated to more specific terms (2):
Adgrg1, Fig4
